Organism: Xenopus laevis
Source: Alliance of Genome Resources disease annotations
Evidence codes: IEA electronic annotation

Associated genes (1):
- daxx.L (death-associated protein 6 L homeolog): marker via orthology, IEA based on DAXX (Hsa)

Disease: lung non-squamous non-small cell carcinoma
A lung non-small cell carcinoma that is characterized by the lack of evidence of squamous differentiation.
Identifier: DOID:0080521
Synonyms: non- squamous NSCLC
Parent terms: is a lung non-small cell carcinoma
